Melena
Rattus norvegicus, Rat Genome Database disease ontology annotations

The black, tarry, foul-smelling FECES that contain degraded blood.

Identifier: DOID:9004556
Synonyms: Melenas
Parent terms: is a Gastrointestinal Hemorrhage
Evidence codes: ISO sequence orthology

Genes annotated directly (1):
- Kcna1 (potassium voltage-gated channel subfamily A member 1): ISO from ClinVar PMID:28492532
